Organism: Schizosaccharomyces pombe
Source: Gene Ontology annotations
Aspect: biological process
Evidence codes: IBA biological aspect of ancestor; ISO sequence orthology; ISS sequence or structural similarity; NAS non-traceable author statement; TAS traceable author statement

Genes annotated directly (9):
- trm401 (tRNA (cytosine-5-)-methyltransferase): involved in, IBA
- mtg1 (GTPase Mtg1): involved in, IBA
- SPOM_SPBC15D4.11C (Mam33 family protein): involved in, ISS
- trm402 (tRNA (cytosine-5-)-methyltransferase): involved in, IBA
- mrm2 (2' O-ribose methyltransferase Mrm2): involved in, ISO
- mam33 (Mam33 family protein): involved in, ISO PMID:31053642
- mrm1 (ribose methyltransferase): involved in, TAS PMID:34339868
- rrg9 (protein Rrg9): involved in, NAS
- mtg2 (GTPase Mtg2): involved in, ISO

GO term: mitochondrial large ribosomal subunit assembly
The aggregation, arrangement and bonding together of a set of components to form a mitochondrial large ribosomal subunit.
Identifier: GO:1902775
Synonyms: mitochondrial large ribosomal subunit formation
Parent terms: is a ribosomal large subunit assembly; part of mitochondrial ribosome assembly
